palmitic acid biosynthetic process
Homo sapiens, Gene Ontology annotations

The chemical reactions and pathways resulting in the formation of palmitic acid.

Identifier: GO:1900535
Parent terms: is a long-chain fatty acid biosynthetic process
Aspect: biological process
Evidence codes: IDA direct assay

Genes annotated directly (1):
- ACOT7 (acyl-CoA thioesterase 7): involved in, IDA PMID:10578051
